Organism: Homo sapiens
Source: Human Phenotype Ontology gene annotations

Genes with this phenotype in their diseases (1):
- NADK2 (NAD kinase 2, mitochondrial): progressive encephalopathy with leukodystrophy due to DECR deficiency (OMIM:616034)

Phenotype: Elevated circulating 2-trans,4-cis-decadienoylcarnitine concentration
The concentration of 2-trans,4-cis-decadienoylcarnitine in the blood circulation is above the upper limit of normal.
Identifier: HP:6000478
Parent terms: is a Elevated circulating medium-chain acylcarnitine concentration
